# GOBP_REGULATION_OF_T_HELPER_17_TYPE_IMMUNE_RESPONSE

Organism: Mus musculus
Source: MSigDB 2026.2.Mm, GO biological process

regulation of T-helper 17 type immune response

Members (40):
- Arid5a (AT-rich interaction domain 5A)
- Ascl2 (achaete-scute family bHLH transcription factor 2)
- Brd2 (bromodomain containing 2)
- Brd4 (bromodomain containing 4)
- Card9 (caspase recruitment domain family, member 9)
- Cd69 (CD69 antigen)
- Clec4n (C-type lectin domain family 4, member n)
- Clec7a (C-type lectin domain family 7, member a)
- Ep300 (E1A binding protein p300)
- Ephb2 (Eph receptor B2)
- Foxp3 (forkhead box P3)
- Il12b (interleukin 12b)
- Il2 (interleukin 2)
- Il23a (interleukin 23, alpha subunit p19)
- Il27ra (interleukin 27 receptor, alpha)
- Il4 (interleukin 4)
- Jak2 (Janus kinase 2)
- Jak3 (Janus kinase 3)
- Lgals1 (lectin, galactose binding, soluble 1)
- Loxl3 (lysyl oxidase-like 3)
- Malt1 (MALT1 paracaspase)
- Mir301 (microRNA 301)
- Mir326 (microRNA 326)
- Nfkbid (nuclear factor of kappa light polypeptide gene enhancer in B cells inhibitor, delta)
- Nfkbiz (nuclear factor of kappa light polypeptide gene enhancer in B cells inhibitor, zeta)
- Nlrp10 (NLR family, pyrin domain containing 10)
- Nlrp3 (NLR family, pyrin domain containing 3)
- Opa1 (OPA1, mitochondrial dynamin like GTPase)
- Otud5 (OTU domain containing 5)
- Pf4 (platelet factor 4)
- Prkcq (protein kinase C, theta)
- Rc3h1 (RING CCCH (C3H) domains 1)
- Rc3h2 (ring finger and CCCH-type zinc finger domains 2)
- Smad7 (SMAD family member 7)
- Stat5a (signal transducer and activator of transcription 5A)
- Tbx21 (T-box 21)
- Tnfsf18 (tumor necrosis factor (ligand) superfamily, member 18)
- Tyk2 (tyrosine kinase 2)
- Zbtb7b (zinc finger and BTB domain containing 7B)
- Zc3h12a (zinc finger CCCH type containing 12A)

Exact source: GO:2000316
